# hsa-miR-3198

Organism: Homo sapiens
Source: Harmonizome dataset TargetScan Predicted Nonconserved microRNA Targets
Set type: microRNA
Association: target gene-microRNA associations predicted using nonconserved miRNA seed sequences
Measurement: association by computational motif search

Genes (370):
SPRYD3, MATCAP2, MEPCE, SERPINB13, SLC5A12, ORC3, PRR15, PFKP, LRR1, TMPO, MED7, TTC39C, CDH8, HTR3C, H4C16, CD200, C15orf40, CDC16, PATE1, KLHL9, GABPA, DPP10, RNF222, R3HCC1L, STMN4,
MZT1, OBP2A, PPA2, CCNDBP1, APC, GAB3, FAM86C1P, KAZALD1, CENPA, OBP2B, STBD1, SPOCK1, SCRN1, GDAP2, SMIM9, LYPD6, COPB1, MUC6, LOXL2, TCIM, GFOD1, GSTZ1, F7, DET1, KDM4E,
RPUSD1, DENND4A, KCNE5, PXMP4, NPTX2, STK16, LRRC27, H2BC21, EDN3, SEPTIN8, RNF213, PPARD, CCND1, KALRN, SNED1, SNRNP40, CD58, OSGEP, ZNF202, KCNH6, TUBB4A, ARHGEF2, CHIT1, IDE, LOC100287036,
SYT11, SPG7, IHO1, TMEM35A, PMVK, FGD5, DNAJC6, DACT1, PASD1, LRTOMT, PTPRT, PIK3IP1, MCL1, ZIC1, KDM3B, PRELID3B, LOC728819, PCSK2, PRKD3, RIC3, SLC2A8, BCO2, BDKRB2, ADRA2A, DOCK9,
RIC1, TCERG1, VMP1, LCLAT1, TRMT10A, ARMC5, CANX, DCAF4L1, SDCBP2, KATNAL2, DNAL1, ASPH, LTB4R, TERF2IP, OR13A1, SOX1, RAB11FIP3, TAB1, MUC21, TFG, FAXC, ZNF784, ZNHIT6, TMEM79, LY75,
TEX56P, TMEM222, ADH7, ZNF793, AGBL1, B3GALT2, DCUN1D5, FAM86B1, SDK2, ETV1, ABHD18, SUSD4, MTCH1, ACAP2, RXRB, C14orf39, SCMH1, SHC4, FAM153A, CHURC1-FNTB, PSMD5, PLOD1, KIAA1549, FNTB, HOXD3,
PLPP7, BPIFB4, ZCCHC14, HPGD, KCNK3, BFAR, RANBP6, ABCG5, THEMIS, EPB41L4B, SLFN14, EBF1, MSX2, ROGDI, ADGRG5, GMNC, ILF3, IRX4, SLC35C1, LAMA2, TMX4, CDPF1, KCNH2, THAP9, TPD52L2,
SLC25A44, SYNPO2, SLC35E1, TEX19, LFNG, PLCG1, WSCD1, HIKESHI, ARMC7, FOXI2, SH3PXD2B, MYEOV, KLRK1, NBPF11, DESI2, ALG10B, ENPP2, CD207, TLR7, SLC30A1, SRPK2, UNC5CL, PLEKHH1, ZNF425, EMC8,
CENPM, CCDC186, KLRC4-KLRK1, LYPD5, RB1, ALDH6A1, RP2, C6orf120, ERAP1, ZNF2, PTGDR, PPP6C, AMT, LRCH1, CTBS, PIK3R2, SYS1, NCKAP5, MCMDC2, THAP12, RUNDC3B, C2orf69, UACA, FAM153CP, CLIC5,
SHPRH, P4HTM, MRGPRX2, KRT82, KRTAP2-2, DTNA, TPX2, NEU1, EXD1, GNPDA2, GAREM1, ROR1, AP1S3, GCDH, GASK1B, CPM, ERP29, ZBTB38, VSX1, TMEM140, KRTAP24-1, ZKSCAN7, ACSM5, IFIT1B, PHKG2,
KCNJ1, HSH2D, ZNF485, ARL13A, KIDINS220, GLYAT, C2CD4A, ACSS3, FAM163A, KRT85, CLDN7, NAIF1, PKIA, RBBP5, EEF2KMT, TRIM52, VCAN, MRPL19, SLC25A18, SLC17A5, TNFRSF11B, ACSF3, UBE2L3, PRUNE2, WDR64,
SCFD2, DUSP4, CLMP, FCRL1, LY86, TGM5, CELSR1, ZNF532, TRPM7, BSN, TRAF6, NUP133, ARHGEF10L, RASAL1, NEGR1, FOXJ2, TAP2, LACC1, PDE1C, SYVN1, IFT38, CDYL, QPCTL, ZNF263, TDRKH,
WNT2, GAS2L2, SETD1B, MOG, EPCAM, MSH3, VSIG10, SMIM24, STYXL2, BTN1A1, RBM41, PKNOX2, TMEM17, ERMN, PRKCQ, SANBR, DDX17, NHERF4, NCAPG2, KCTD20, FFAR2, PCSK7, SH2D5, PDE10A, PLCXD2,
SH2D3A, CTC1, CLDN19, SH2D4A, STRN4, MTG2, ZNF668, NTRK2, HABP4, DNAH11, TADA2B, LINC01588, TSPAN14, TRMT10B, RBM17, EIF2S2, ASCC3, RNF34, PPCDC, TP53AIP1, GPR15LG, ZNF169, TMEM109, NTNG1, IL10RB,
PIK3CG, LRRTM2, KITLG, PAFAH1B2, CACNG4, RFC3, ERCC1, TRIM35, F2R, MICU1, SIGLEC1, LILRB1, ACSBG2, SCNN1D, CELF4, ARGFX, SPPL3, SEC22B, EFNA5, CFAP77

Link: http://www.targetscan.org/cgi-bin/targetscan/vert_70/targetscan.cgi?mirg=hsa-miR-3198
